amelogenesis imperfecta type 3C
Homo sapiens, Alliance of Genome Resources disease annotations

An amelogenesis imperfecta type 3 that is characterized by hypocalcified enamel in both the primary and secondary dentition and that has material basis in homozygous mutation in the RELT gene on chromosome 11q13.

Identifier: DOID:0111722
Synonyms: AI3C; amelogenesis imperfecta, hypocalcification type, autosomal recessive; amelogenesis imperfecta type IIIC; RELT-RELATED CONDITION
Parent terms: is a autosomal recessive disease; is a amelogenesis imperfecta type 3
Evidence codes: IAGP association of genotype and phenotype; IEA electronic annotation

Associated genes (1):
- RELT (RELT TNF receptor): implicated via orthology, IEA based on Relt (Mmu) | implicated, IAGP
